Compound: salicylamide
Species: Homo sapiens
Database: DSigDB
Evidence: ChEMBL activity

Targets (1):
- HSD17B10 (hydroxysteroid 17-beta dehydrogenase 10): Potency 31622.8 nM; Potency 25118.9 nM
